Organism: Homo sapiens
Source: Enrichr library PFOCR Pathways 2023
Set type: genes read from a pathway figure of a published paper
Resource: https://pfocr.wikipathways.org/

Genes (10):
- ABCB6 (ATP binding cassette subfamily B member 6 (LAN blood group))
- ABCG2 (ATP binding cassette subfamily G member 2 (JR blood group))
- AIP (AHR interacting HSP90 co-chaperone)
- CPOX (coproporphyrinogen oxidase)
- DDC (dopa decarboxylase)
- FECH (ferrochelatase)
- MPO (myeloperoxidase)
- PPOX (protoporphyrinogen oxidase)
- UROD (uroporphyrinogen decarboxylase)
- UROS (uroporphyrinogen III synthase)

Gene set: PMC6820234 F1
Study: PMC6820234
